# titin binding

Organism: Xenopus tropicalis
Source: Gene Ontology annotations
Aspect: molecular function
Evidence codes: IBA biological aspect of ancestor

Binding to titin, any of a family of giant proteins found in striated and smooth muscle. In striated muscle, single titin molecules span half the sarcomere, with their N- and C-termini in the Z-disc and M-line, respectively.

Genes annotated directly (1):
- tcap (titin-cap): enables, IBA

Identifier: GO:0031432
Parent terms: is a cytoskeletal protein binding
